# leukocyte apoptotic process

Organism: Homo sapiens
Source: miEAA, miRPathDB GO Biological process mature

microRNAs (20):
- hsa-miR-138-5p
- hsa-miR-105-5p
- hsa-miR-429
- hsa-miR-155-5p
- hsa-miR-518c-3p
- hsa-miR-146a-5p
- hsa-miR-133b
- hsa-miR-214-3p
- hsa-miR-34a-3p
- hsa-miR-106a-5p
- hsa-miR-22-3p
- hsa-miR-223-3p
- hsa-miR-126-3p
- hsa-miR-200c-3p
- hsa-miR-451a
- hsa-miR-19a-3p
- hsa-miR-199a-5p
- hsa-miR-34a-5p
- hsa-miR-10b-5p
- hsa-miR-494-3p
